Organism: Homo sapiens
Source: Enrichr library ARCHS4 Kinases Coexp
Set type: genes whose expression correlates most with the named gene across public RNA-seq samples
Resource: http://amp.pharm.mssm.edu/archs4

Genes (299):
AAK1, ABCA5, ABCA7, AC006386.1, AC012005.1, AC016712.2, AC018738.2, AC110615.1, ACAP1, ACTR2, ADCY7, AHSA2P, AKNA, AKR7A2, ANKRD13D, ANKZF1, AP002381.2, AP1G2, APBB1IP, ARAP1, ARAP2, ARHGAP19, ARHGAP27, ARHGAP30, ARHGAP4,
ARHGAP45, ARHGAP9, ARHGEF1, ARRB2, ATM, ATP2A3, BCL7A, BCL9L, BOLA2, BTN3A1, BTN3A3, C10orf67, C11orf21, C12orf57, C6orf136, C6orf89, CAMK1, CARD11, CCDC102A, CCDC74BP1, CCDC88B, CCDC88C, CD2BP2, CD37, CDC42SE1,
CELP, CENPT, CFAP74, CHIC2, CIAO3, CIITA, CILK1, CRYL1, CSK, CTC-479C5.12, CTC-543D15.1, CYBC1, CYP3A43, CYTH1, CYTH4, DEF6, DENND1C, DENND4B, DHX16, DNAH1, DNAJC1, DNM2, DOC2A, DOCK2, DOCK8,
EFHD2, EHBP1L1, ELL, EML3, ENGASE, ETS1, EVL, EYS, FAM110A, FAM117A, FAM217B, FAM78A, FAR2P1, FBXL15, FCGR3A, FCMR, FCRL6, FER1L4, FGD3, FGFBP2, FMNL1, FOXD2, FUT2BP, GALNT10, GBP5,
GIMAP8, GMIP, GNAI2, GPR108, GPSM3, GRK2, GVINP1, HCLS1, HLA-A, HLA-B, HLA-E, HSPB9, IGKV2-30, IKZF1, IKZF3, IL10RA, IL12RB1, IL17RA, IL4R, IL7R, INPP5D, IPCEF1, ITGAL, ITGB2, ITPRID1,
JAK1, JAK3, KCNA7, KIAA2013, KIR2DL1, KIR2DL3, KLF13, KLF2, KLRC1, LAPTM5, LBR, LCP2, LENG8, LIMK2, LRCH4, LRFN3, LSM8, LSP1, LST1, LTBR, MAP2K5, MATK, MED15, MGAT4A, MLLT6,
MLXIP, MORN1, MS4A2, MTND4P30, MTND4P35, MYO15B, MYO1F, MYO1G, MYO9B, NBEAL2, NCKAP1L, NCKAP5L, NDEL1, NDUFC2-KCTD14, NELFE, NGRN, NICN1, NLRC3, NLRC5, NOTCH4, NUBP1, NUP210, OGT, OR1AB1P, PARP9,
PARVG, PGGHG, PGM5, PHF11, PIK3CD, PLCB2, PNKP, PPP1R14B, PPP1R37, PRDM1, PRICKLE4, PRKD2, PSD4, PSMC3IP, PSTPIP1, PTK2B, PTPN6, PTPRC, PUS1, RAD9A, RASAL3, RASGRP2, RASL10B, RASSF5, RBBP9,
RBL2, RCSD1, RIPOR2, RNASEK-C17orf49, RNF166, RNF213, RNF7, RNPEPL1, RP1-296G17.3, RP11-100N21.1, RP11-157F20.1, RP11-159H22.1, RP11-188I24.1, RP11-296A18.5, RP11-488L18.4, RP11-564A8.8, RP11-632C17__A.1, RP11-691N7.6, RP11-874G11.1, RP5-1099D15.1, RPL13AP3, RPL15P3, RPL23AP43, RPL23AP74, RPL23AP95,
RPL29P23, RPL37P2, RPL38, RPS28P7, RRN3P1, RSRP1, SACK1F, SAP30L, SCAF4, SEMA4C, SEMA4D, SH3BP2, SHC1, SIN3B, SIPA1, SLC12A6, SLC12A9, SLC19A4P, SLC25A42, SMAP2, SNX1, SP2, STAT6, STK10, STX16,
SUN2, SUN3, SUPT6H, SYK, TAPBP, TBC1D10C, TBL3, TCF7, TCIRG1, TEP1, TGFB1, THEMIS2, TINF2, TIPE3, TLN1, TMC6, TMC8, TMEM63A, TNFRSF14, TOMM20P2, TOMM6, TOP1, TP53AIP1, TPRA1, TSEN15,
TUBGCP6, TVP23A, TXNIP, TXNRD2, TYK2, TZMP1, UBE2D2, UBE2Q2P2, UPF1, VAV1, VPS28, WAS, WDR55, WDR62, WIPF1, YTHDC1, ZNF276, ZNF384, ZNF440, ZNF524, ZNF724, ZNF90, ZNG1F, ZSCAN5A

Gene list: IKBKB human kinase ARCHS4 coexpression
